low-density lipoprotein particle remodeling
Xenopus tropicalis, Gene Ontology annotations

The acquisition, loss or modification of a protein or lipid within a low-density lipoprotein particle, including the hydrolysis of triglyceride by hepatic lipase, with the subsequent loss of free fatty acid, and the transfer of cholesterol esters from LDL to a triglyceride-rich lipoprotein particle by cholesteryl ester transfer protein (CETP), with the simultaneous transfer of triglyceride to LDL.

Identifier: GO:0034374
Synonyms: LDL remodeling; LDL remodelling; low-density lipoprotein particle remodelling
Parent terms: is a plasma lipoprotein particle remodeling
Aspect: biological process
Evidence codes: IBA biological aspect of ancestor

Genes annotated directly (1):
- cetp (cholesteryl ester transfer protein): involved in, IBA
